Organism: Nakaseomyces glabratus CBS 138
Source: Candida Genome Database phenotype annotations

Genes whose perturbation gives this phenotype (1):
- ERG3 (C-5 sterol desaturase): null, haploid, classical genetics PMID:8593007

Phenotype: chemical compound accumulation: increased (ergosta-7,22-dien-3 beta-ol)
Parent terms: is a chemical compound accumulation: increased
